Relations of Homo sapiens GTPBP3 in curated interaction databases, through Pathway Commons

GTPBP3 interacts with ACAD9 (BioGRID) [PMID 32877691]; AGR2 (IntAct) [PMID 32296183]; AK4 (BioGRID) [PMID 33961781]; APEX1 (BioGRID) [PMID 28986522]; AUH (BioGRID) [PMID 32877691]; BEND7 (IntAct/BioGRID) [PMID 32296183]; BTNL9 (BioGRID) [PMID 33961781]; CAPN3 (IntAct/BioGRID) [PMID 32296183]; CCDC32 (IntAct/BioGRID) [PMID 32296183]; CIC (IntAct/BioGRID/HPRD) [PMID 16713569]; CLEC16A (BioGRID) [PMID 36538041]; CLPP (BioGRID) [PMID 31056398, 32628020]; COPS5 (IntAct/BioGRID) [PMID 32296183]; COX4I1 (BioGRID) [PMID 34079125]; COX8A (BioGRID) [PMID 34079125]; CPM (IntAct/BioGRID) [PMID 28514442, 33961781]; CS (BioGRID) [PMID 32877691, 34079125]; CUL3 (BioGRID) [PMID 35563538]; DCAF8 (IntAct/BioGRID/HPRD) [PMID 16189514]; DDIT4L (IntAct) [PMID 32296183]; DPPA4 (IntAct/BioGRID) [PMID 32296183]; ELAVL2 (IntAct/BioGRID) [PMID 28514442, 33961781]; EPHA1 (IntAct/BioGRID) [PMID 28514442, 33961781]; ETFRF1 (BioGRID) [PMID 33961781]; EXD2 (BioGRID) [PMID 32877691].
GTPBP3 interacts with GAN (BioGRID) [PMID 35831314]; GATD3 (BioGRID) [PMID 32877691]; GNE (IntAct/BioGRID) [PMID 25416956]; GPR45 (BioGRID) [PMID 33961781]; HNF1A (BIND) [PMID 14988562]; HNF4A (BIND) [PMID 14988562]; IGHA1 (IntAct) [PMID 15174051]; IMMP2L (IntAct/BioGRID) [PMID 31617661]; INCA1 (IntAct/BioGRID) [PMID 32296183]; ITGB3BP (IntAct/BioGRID) [PMID 32296183]; KLK14 (BioGRID) [PMID 33961781]; LPCAT2 (BioGRID) [PMID 33961781]; LYN (BioGRID) [PMID 23503679]; MBD3L1 (IntAct/BioGRID) [PMID 32296183]; MCUR1 (BioGRID) [PMID 32877691]; MDH2 (BioGRID) [PMID 32877691]; MEOX2 (BioGRID) [PMID 32296183]; MESD (IntAct/BioGRID) [PMID 32296183]; METTL17 (BioGRID) [PMID 32877691]; MGST3 (IntAct) [PMID 29568061]; MINK1 (BioGRID) [PMID 35831314]; MRM1 (BioGRID) [PMID 29568061]; MRPL21 (BioGRID) [PMID 33961781]; MRRF (BioGRID) [PMID 32877691]; MTG1 (BioGRID) [PMID 32877691].
GTPBP3 interacts with MTG2 (BioGRID) [PMID 32877691]; MTIF2 (BioGRID) [PMID 32877691]; MTRES1 (BioGRID) [PMID 32877691]; MTRF1L (BioGRID) [PMID 32877691]; NUP188 (BioGRID) [PMID 35831314]; OGT (BioGRID) [PMID 32994395]; P2RY10 (BioGRID) [PMID 33961781]; PARP11 (IntAct/BioGRID/HPRD) [PMID 16189514, 32296183]; PDK1 (IntAct/BioGRID) [PMID 29568061]; PFKL (IntAct/BioGRID) [PMID 25416956]; PIKFYVE (BioGRID) [PMID 33961781]; PMPCB (BioGRID) [PMID 32877691]; POLDIP3 (BioGRID) [PMID 32296183]; PPP1R18 (IntAct/BioGRID) [PMID 32296183]; PRKN (BioGRID) [PMID 35256949]; PRPF3 (IntAct/BioGRID/HPRD) [PMID 16189514]; PTAFR (IntAct/BioGRID) [PMID 21988832]; PYCR1 (BioGRID) [PMID 33961781]; RALY (IntAct/BioGRID) [PMID 32296183]; RAMP2 (BioGRID) [PMID 33961781]; RASL10B (BioGRID) [PMID 33961781]; RCN1 (IntAct) [PMID 32296183]; RIBC2 (IntAct/BioGRID/HPRD) [PMID 16189514]; SERTAD3 (IntAct/BioGRID) [PMID 32296183]; SINHCAF (IntAct/BioGRID/HPRD) [PMID 16189514].
GTPBP3 interacts with SPINT2 (IntAct/BioGRID) [PMID 26186194, 28514442, 33961781]; TARDBP (IntAct) [PMID 32814053]; TBC1D3B (BioGRID) [PMID 32296183]; TBC1D3C (BioGRID) [PMID 32296183]; TBC1D3G (IntAct/BioGRID) [PMID 32296183]; TCF12 (IntAct) [PMID 32296183]; TRUB2 (BioGRID) [PMID 32877691]; TSFM (BioGRID) [PMID 32877691]; TUFM (BioGRID) [PMID 32877691]; YARS2 (BioGRID) [PMID 33961781]; ZC3H11A (BioGRID) [PMID 35831314]; ZFP90 (IntAct/BioGRID) [PMID 32296183]; ZNF69 (IntAct/BioGRID) [PMID 32296183]; ZNF774 (IntAct/BioGRID) [PMID 32296183]; ZRANB1 (BioGRID) [PMID 35944360].